Organism: Homo sapiens
Source: Enrichr library Achilles fitness
Set type: genes whose shRNA knockdown changes the fitness of a cancer cell line more than in other lines
Resource: http://www.broadinstitute.org/achilles

Fitness increased (82):
DDX19B, CIB3, CDKN1C, POLE, GIT2, MKX, LPAR3, FGD4, TULP3, RASL11B, MAP3K14, CDC5L, CCNB1IP1, PSMB3, SCN1B, TOM1, PZP, CARM1, RAB28, KRT19, RNF168, DDX18, MYO18A, UBE2D3, UBC,
CNTF, UBL3, CALML5, PRDX6, RGS9, HAUS1, POLR2C, DLX1, CHDH, PSMA4, LMBR1, OR56B1, HSDL2, WDR83, TRAIP, TFRC, ANAPC5, SLC25A12, PAFAH1B1, PFAS, SUPT16H, GREB1, SLC16A6, SMC1A, AGAP3,
DHX37, DPP9, PI4KAP2, AP2M1, EFTUD2, GNA14, CCNK, NES, SMU1, SMAD2, ATP6V0C, FOXA1, AADAC, CDH7, VPS28, STX19, HNRNPL, ZNF100, PRKAR1A, MCTP2, POLE2, PSMD11, CD151, FDPS, ZCCHC3,
KIFC1, WBP11, COPZ1, ACTL6A, CAMK1G, RBM8A, NIFK

Fitness decreased (59):
IMPACT C8A CLSTN2 RAB43 IL1R1 IRF2BP1 ZNF500 LSM6 STRN4 LHX5 UBR5 SYT9 MYNN PCDHGA10 LYZL1 UVRAG PRKN ITGA4 FIP1L1 PYROXD1 SLC25A27 RPP40 DNASE1L2 RNF24 EZH2
AANAT SULT1C4 RGS4 CCT5 AHCYL1 CYB5A SCNN1G NPHP4 ULBP1 GTSE1 INSM2 EP300 ARHGAP15 OR2G3 FCRLA SPSB1 IL6R ATCAY POLR1C SLC25A22 HNF4G KISS1 LUC7L CSE1L POLR3B
PRKCE GYS2 CSF1 EDAR BAZ1B PDCD1 TATDN2 NIN ODC1

Gene list: TOV112D-ovary
